# regulation of protein catabolic process

Organism: Candida tropicalis MYA-3404
Source: Gene Ontology annotations
Aspect: biological process
Evidence codes: IEA electronic annotation

Any process that modulates the frequency, rate or extent of the chemical reactions and pathways resulting in the breakdown of a protein by the destruction of the native, active configuration, with or without the hydrolysis of peptide bonds.

Genes annotated directly: acts upstream of or within, IEA (5):
RPN2, RPN1, RPN3, MUB1, CTRG_00340

Further genes annotated to more specific terms (2):
- STP1 (Stp1p)
- STP2 (Stp2p)

Identifier: GO:0042176
Synonyms: regulation of cellular protein breakdown; regulation of cellular protein catabolic process; regulation of cellular protein catabolism; regulation of cellular protein degradation; regulation of protein breakdown; regulation of protein catabolism
Parent terms: is a regulation of catabolic process; is a regulation of protein metabolic process
Regulates: regulates protein catabolic process
Child terms with annotated genes: positive regulation of protein catabolic process (2)
